ZNF70 (zinc finger protein 70)
Homo sapiens, ChIP-Atlas target genes

Method: ChIP-seq peaks within 1 kb of the transcription start site, averaged over public experiments; at most 1,000 genes are listed

Genes ranked by mean peak score (744):
PMVK, TTYH3, OST4, FSTL5, HNRNPM, OSBP, TNIP1, ADA, ACOT7, TBC1D5, PRKAG2, GAS2L1, EEIG1, TYW1, SBDS, GPR142, P4HB, LSP1, PHLPP2, KCNJ11, EFNA1, RD3, CORO1B, STK4, ICA1L,
EPG5, METTL16, INTS6L, EGLN1, ARHGAP33, MICA, WDR74, SPATA3, TYW1B, ACSS2, EIF3F, RNPEP, MBD2, MOB4, CBX5, SBF1, GAS7, SCAMP5, PCK2, NRL, B3GALNT2, HSD17B12, LEO1, HEMK2, MRAS,
LOC105376731, RNF41, CDKN2AIP, UBE3C, SCYL2, DEPDC4, MAP3K20, QTMAN, MPND, GPRC5A, YWHAZ, ABHD4, CFAP70, ABR, NCKAP1, FASTKD2, TERF2IP, KARS1, NR2F1, ZNF81, GTF3C2, GCLM, PDZD11, KIF4A, ARID4A,
VPS37D, BMAL1, NAB2, SNTA1, SIRT4, TMIE, ALS2CL, TLCD3B, MT2A, BTN3A3, BCDIN3D, SPIRE2, DCLRE1B, AP4B1, FGF14, MPRIP, TRIM24, SH3GLB1, NAA60, TMEM63C, DST, PGP, TMEM51, IDE, GPRC5B,
CHN2, FEZ2, GAN, FAAP24, CEP89, CHD6, PPARG, SNRPC, KCNJ9, RBPJ, GALNT15, SMCO1, BICRAL, YJU2, PIK3C3, GTF2I, RUBCN, FYTTD1, ZMYM1, RAB21, PI4KB, AP3M2, TMEM59, FGF9, ALG14,
CCT5, ATPSCKMT, ZNF34, RAB33A, PARP2, PPARA, SMARCA2, CCDC88B, DPH5, HPF1, CENPH, HTR2B, COMMD3-BMI1, COMMD3, GDF1, CERS1, DMAC2, KIFAP3, CCDC175, SERPINH1, NPAS4, TXNL4B, DHX38, KRTCAP2, BRAF,
NOL10, CDAN1, RPL35A, DRC9, TLCD4-RWDD3, TLCD4, SNF8, NONO, ABCA12, XKR6, RUNX1T1, DNAJB4, HMGB2, UBFD1, EARS2, ZFAND6, FAM167B, H2AC19, H2AC18, FURIN, DOLPP1, VPS33A, M6PR, KLRG1, FAM161A,
TCF4, MKRN1, P4HA1, CTNNBIP1, INPP5F, MAPRE1, PPM1B, TOX2, CLASP1, THAP3, CKMT1B, NFU1, XRCC1, AKR1E2, BLTP3A, SPAG9, ZNF614, PDE4A, OPHN1, PCIF1, GTF2H4, RPL13A, PPIA, LRRC58, GNGT2,
ABI3, STRN4, TADA2B, CFAP184, TXNIP, MTHFSD, EIF4EBP2, IGSF9, CHD4, ATP5MC1, C12orf57, KPNB1, FGGY, TLCD1, NFASC, GPAT4, RAB4B, ATAD3A, HMGCR, PSMC1, PTK7, PRKAB2, CHD1L, ZNF839, TSPAN10,
NPLOC4, POLR2C, SEPTIN9, PTPA, CRAT, TSPYL4, DSE, POLR2J3, RPS2, KCNK12, SCRG1, RBM12, CPNE1, ZNF484, PCDH18, TTC31, THAP9, SEC31A, CCDC142, ARFGEF2, CNOT1, HTR5A, RNF130, INO80D, FEM1A,
MARCHF4, CAB39, ATP9B, SLC2A1, LSM5, AVL9, PGAM1, MAD2L1BP, PDE4DIP, SLC37A4, ALKBH3, AJM1, CRYM, SUMO2, FUCA2, WASHC2C, ZNF781, CNN3, PUM3, UBALD2, KDM5B, CABIN1, UBE2Z, SLC35E2B, MPZL3,
RFX1, GSPT1, BABAM1, CXXC1, LANCL2, EPS15, PRSS3, ZNF518A, PLEKHF2, FCHSD2, LRRC37A3, TSPAN3, COPS4, ITGB3BP, IQCH, EFCAB7, CKMT1A, AAGAB, SLC25A40, GSTA4, DBF4, PVALEF, LMTK1, RELCH, PIGN,
MZT2A, ABTB2, ITM2A, MPP4, MREG, UCKL1, CSTF1, AURKA, CYREN, STX12, MTFR1, ADAMTS9, ADAMTS3, ZBTB14, RBM15, AASDH, MESP2, JAK3, DCAF11, SSH2, FNBP4, MFGE8, HMCES, APBA1, ZC3H14,
PATL1, C14orf119, ACIN1, POM121, NAA35, LRGUK, ZBTB37, ZNF564, RBM6, COL6A1, TNFAIP1, SEMA6D, SCRIB, IFT20, CCDC88A, TANC2, NLRX1, GLIPR1L2, MPV17, KRABD2, PPP1R9B, CFAP43, ZFC3H1, THAP2, ACO1,
SPG11, SLC7A6OS, PRMT7, PRKCQ, ABI1, WDFY1, SGK1, MRPL21, IGHMBP2, FYN, USP31, RPS6KA2, MAML1, LEPROTL1, KHDC1, BATF2, NUDT18, CCT8, ZSCAN20, RORA, MPV17L2, ATOSA, CUL5, PRKRIP1, TRIP11,
SOCS2, HM13, TREX1, TM2D2, SOS1, ADAM9, ALG6, ALDH1B1, SMG8, RYK, FAM3C, COX10, ZNF738, UBXN6, NME4, GLIPR2, TRMO, COX6B1, MYBL1, TIRAP, MTPN, LUZP6, GNG2, HIBCH, CATSPERG,
VPS52, RPS18, IFRD2, EEF1AKMT2, ZNF793, SKIDA1, CCNF, SLF1, SH3D19, PPP5D1P, PAPSS1, KIAA0825, ITGA3, CALM3, ATRNL1, ARL6IP1, TDRD7, PKN1, LSG1, SNCB, EIF4E1B, ARIH2, RPL24, SLC36A1, RABEP1,
MTCP1, H2AC16, CMC4, CARMIL2, BRCC3, USF1, THUMPD2, SUMO3, STMP1, SSNA1, RNF141, PAIP1, COQ3, ATXN3, ANAPC2, ADO, POMZP3, ERAP2, ANAPC10, ABCE1, RBM43, NAPEPLD, DVL2, TRPM7, MPP2,
IL21R, H2BC5, ELMOD1, AGK, USP42, TADA1, KLHL20, ICE1, IQCC, BAX, TMED1, MRTFB, TMEM44, TGFB1I1, SRSF2, MFSD11, TMC7, TDG, SBK1, RSF1, PIP4P1, LRRC34, AAMDC, SHPRH, PEX16,
DDX1, SH2D4B, FAM234A, UNK, UBTD2, DNAJA2, TTI2, PPP6R3, PPP1R3C, POP1, MCOLN1, HNMT, SMARCB1, PRKAR1A, OTUD7B, GPR161, FHL2, DNMT3A, SEC14L1, ARL14EP, LOC389831, SNAPC5, SLK, HEXIM1, GPR37L1,
CCZ1B, WDR36, UQCRH, SRSF6, LRRC41, RAB7A, CAMKK2, KICS2, ASPHD2, PPP3CA, EIF4H, E2F6, ANKS6, POLDIP3, NUDT5, MEF2C, DPY19L4, DHX40, CDC123, CALM1, RND3, NOTCH3, KANSL3, PRMT9, NME9,
FBXO22, MAX, LEMD2, HS3ST2, EIF3C, ACTR3, MIER1, MFN1, HACL2, ZC3HC1, SDHAF3, SH2B2, POLR2D, PRR29, MTMR9, MTF2, ZNF235, ZDHHC4, TNFRSF21, SNX19, SMARCD2, SLC44A1, RAD54L2, ZBED11, RPS7,
METTL3, MELTF, KMT5B, CBX1, EIF1AD, BANF1, SPACA6, FZD1, CSKMT, C11orf98, BTBD9, ZNF589, SRRT, PPIL3, NIF3L1, LRRN4, DHRS3, CFAP91, UBXN2A, RSPH3, RASA3, ASNS, SF1, ZNF605, UTP18,
MBTD1, HIPK1, HDAC8, CYP7B1, SPTAN1, CHST10, TRA2A, BBS1, AURKAIP1, ATP6V1H, ZNF573, USP8, SLC12A5, QTRT1, IFT57, GLYCTK, CTNNB1, CHGB, TRMT1, SHC4, RPS20, CCT2, ARG2, ZNF165, ZMPSTE24,
WHR1, PCID2, DXO, CUL4A, CEBPZ, GPR37, FAM133B, CXADR, CTR9, ROR2, NSMCE1, NARF, HDAC1, C1QTNF6, RPS29, PIP4K2B, KAT5, GAA, FOXO3, ERV3-1-ZNF117, ERV3-1, WASHC2A, CPPED1, BMP8B, BLOC1S4,
ZNF653, TOM1L2, NEK3, DRC3, ZNF425, ZNF398, ZNF23, MAPKAPK5, LRCH4, FBXO24, FBXO21, DPH6, TENT5B, CHFR, ATP5MF-PTCD1, ATP5MF, NUP62, LTN1, IL4I1, C2orf42, ATF5, SLX1B, SLX1A, CBFA2T2, C5orf24,
BOLA2B, BOLA2-SMG1P6, BOLA2, RIPK2, RABGAP1L, LRRC57, HAUS2, GOSR2, SLX9, DLD, CTH, ARHGEF10L, SF3A3, SENP1, RRM1, PFKM, HEXA, DMTF1, CAPZA2, ASPSCR1, ALAD, ZNF558, TEFM, TNFRSF19, YTHDC2,
SRI, RAD23A, ATOX1, ZNF593, TAF6L, NCOA5, C1orf232, BRWD1, WASHC5, RPS8, NSMCE2, HNRNPA1L2, FLYWCH1, TAF13, STAM2, SCFD1, PRMT3, PRC1, METTL9, DDX10, C1orf174, ZCCHC7, UBE2D3, MRPS31, AP3B1,
TGFB3, PINX1, SLC25A51, NARS1, MATCAP2, FBXL13, ARMC10, LAMP1, KLHL12, RGS7, NIPA1, COQ8A, CABP1, CCDC90B, DYNLT2, ERMARD, TAF2, SUPT7L, SLC4A1AP, KAT2B, EIF2D, RPS6, COXFA4, CYCS, STAT3,
POR, PHF14, ARHGEF7, TP53I3, RPS27, ADAM22, MLF2, CCNI, VPS25, RPIA, CIC, MAPK1IP1L, BCAP29, H4C5, ZNF84, TSTD3P, SUGT1, TMEM138, CYB561A3
